Organism: Caenorhabditis elegans
Source: WormEnrichr library GO Cellular Component GeneRIF Predicted zscore
Set type: genes predicted for the term from their co-expression with genes already linked to it

Genes (200):
adr-1, ama-1, ani-1, apc-1, apc-17, apr-1, arid-1, aspm-1, athp-1, athp-2, atm-1, attf-2, attf-3, B0511.12, bltp-2, bmk-1, brf-1, C41D11.3, C49F5.6, C50B6.3, C50F2.2, capg-1, ccar-1, ccep-97, cdc-5L,
cdl-1, cec-5, ced-4, ced-9, cfim-2, cfp-1, citk-1, citk-2, clsp-1, ctf-4, cya-1, cyk-4, D1044.6, dcap-2, ddx-17, dnsn-1, dog-1, dpl-1, dpy-28, drsh-1, dscc-1, dsh-2, efl-1, emb-5, ergo-1,
evl-14, F12F6.1, F54B3.1, fcd-2, gei-6, glel-1, glp-1, gon-14, gon-4, gsox-1, hcf-1, hcp-1, hcp-4, hcp-6, hda-1, hel-1, him-1, him-17, hira-1, hrpf-2, hrpu-1, hsr-9, icp-1, ifet-1, isw-1,
jmjd-2, kle-2, klp-19, knl-1, knl-2, lag-1, let-418, let-711, lex-1, lin-13, lin-35, lin-36, lin-38, lin-49, lin-54, lin-65, lsd-1, mcd-1, mcm-10, mcm-2, mcm-3, mcm-4, mcm-7, mel-28, mep-1,
mes-4, mre-11, mtm-3, nasp-2, ndc-80, nfi-1, nmy-2, nop-1, npp-10, npp-14, npp-21, npp-3, npp-6, npp-7, npp-8, nrd-1, orc-1, orc-4, panl-3, patr-1, pbrm-1, pcmd-1, pcn-1, phf-10, pig-1,
plk-1, pola-1, pold-1, pole-1, ppm-1.D, pqe-1, pqn-59, pqn-65, prp-8, rad-54.L2, rbr-2, rcor-1, rgr-1, rha-1, rif-1.1, rig-4, rnr-1, rsa-2, sas-1, scc-1, scc-2, scc-3, sdc-1, set-2, set-21,
sftb-1, sin-3, smc-3, smc-4, smc-6, smgl-2, smrd-1, snpc-4, snrp-200, spd-2, spdl-1, spr-5, spt-16, spt-5, srgp-1, ssl-1, sumv-1, sur-2, swsn-2.2, swsn-4, swsn-7, T07F8.4, T16G12.6, T24B8.7, taf-1,
tam-1, tba-1, tftc-3, tim-1, tlk-1, tmem-131, top-2, tra-2, trcs-2, trr-1, ubq-1, ubr-5, ulp-2, unc-40, unc-71, vrk-1, W04A8.6, wnk-1, xpo-1, Y48G1C.8, Y53F4B.9, Y77E11A.7, zen-4, zyg-12, zyg-9

Gene set: chromatin (GO:0000785)
